Organism: Mus musculus
Source: Alliance of Genome Resources disease annotations
Evidence codes: IEA electronic annotation

Associated genes (1):
- Prok2 (prokineticin 2): implicated via orthology, IEA based on PROK2 (Hsa)

Disease: hypogonadotropic hypogonadism 4 with or without anosmia
A hypogonadotropic hypogonadism that has material basis in heterozygous mutation in the prokineticin-2 gene (PROK2) on chromosome 3p13, sometimes in association with mutation in another gene.
Identifier: DOID:0090077
Synonyms: HH4; Kallmann syndrome 4; PROK2-RELATED CONDITION
Parent terms: is a autosomal dominant disease; is a Kallmann syndrome
